dilated cardiomyopathy 1MM
Homo sapiens, Alliance of Genome Resources disease annotations

A dilated cardiomyopathy that has material basis in heterozygous mutation in the MYBPC3 gene on chromosome 11p11.

Identifier: DOID:0081158
Synonyms: CMD1MM; Left Ventricular Noncompaction 10; LVNC10
Parent terms: is a autosomal dominant disease; is a Dilated Cardiomyopathy with Left Ventricular Noncompaction
Evidence codes: IAGP association of genotype and phenotype

Associated genes (1):
- MYBPC3 (myosin binding protein C3): implicated, IAGP
